Organism: Homo sapiens
Source: Enrichr library Rummagene signatures
Set type: gene sets mined from supplementary tables of open-access papers
Resource: https://rummagene.com/

Labelled down (1001):
AARS1, ABCC2, ABCC4, ABHD17B, ACACA, ACAD10, ACIN1, ACSS1, ACTG2, ACTR1A, ACTR8, ADAMTS14, ADAMTS19, ADAMTS6, ADAMTS7, ADAMTSL5, ADCY2, ADCY9, ADGRA3, ADGRL2, ADPGK, AFAP1, AFF3, AFMID, AIG1,
AKR7A2, AKR7A3, AKR7L, ALDH8A1, ALG1, ALG1L2, AMFR, AMOTL1, ANAPC7, ANKAR, ANKDD1A, ANKHD1, ANKHD1-EIF4EBP3, ANKRA2, ANO6, ANP32E, AP1M2, AP2B1, AP3B1, AP3M2, AP4S1, ARAP2, ARB2A, ARHGAP10, ARHGAP11A,
ARHGDIB, ARHGEF12, ARHGEF28, ARHGEF4, ARL6IP6, ARMC8, ARMC9, ARPC2, ASAP2, ASB3, ASPSCR1, ATAD1, ATAD2B, ATAD5, ATG7, ATOX1, ATP13A1, ATP2A2, ATP6V0B, ATP6V0D1, ATP9A, ATRIP, ATRNL1, ATXN10, AURKB,
AXL, B4GALT6, BABAM2, BAIAP2, BAZ1B, BBS7, BCAT1, BCL7A, BGN, BIRC6, BLCAP, BLTP2, BMPR2, BNC2, BNIP3L, BOLA2, BOLA2B, BOP1, BRIP1, BSCL2, BUD13, BZW2, CABLES1, CAD, CAP1,
CAPRIN1, CARM1, CARMIL1, CAST, CASTOR2, CASTOR3P, CBFA2T2, CC2D1A, CCDC50, CCL24, CCNB1, CCNC, CCNF, CCT8, CCZ1, CCZ1B, CD52, CD59, CDC14B, CDC14C, CDC40, CDC42BPA, CDC73, CDCA7, CDHR3,
CDKAL1, CDS1, CEP104, CEP112, CEP78, CEP95, CEP97, CERS5, CERS6, CFAP251, CFAP54, CHAF1A, CHCHD2, CHCHD2P9, CIT, CLASP2, CLEC16A, CLIP1, CLIP2, CLMP, CLNS1A, CMSS1, CNIH2, CNIH3, CNPY3,
COG5, COG6, COL11A1, COL12A1, COL24A1, COL3A1, COL6A1, COPZ1, COPZ2, COQ8B, CORO2A, COX5B, COX6C, CPNE1, CPT1A, CPT1C, CREB3L1, CREB5, CRIM1, CRIP1, CRYZL1, CST3, CTIF, CTNNBL1, CUL3,
CYTH1, DCAF17, DCTN4, DCTN5, DCUN1D4, DDB1, DDX21, DDX55, DENND2B, DENND3, DEPDC1B, DESI1, DGKA, DHDDS, DHRS3, DHRSX, DHX8, DIABLO, DIAPH1, DIAPH3, DIP2B, DLC1, DLG1, DNAH8, DNAJC3,
DNHD1, DNMT1, DNMT3A, DNPH1, DONSON, DPP3, DRC11, DROSHA, DSTYK, DTL, DTNB, DUS2, DUSP16, DYNLL1, EBF1, ECSIT, EEF1A1, EEF1A1P5, EEF2, EFEMP1, EFR3A, EFTUD2, EGFL7, EGLN3, EHD2,
EHMT1, EIF2S2, EIF2S3, EIF2S3B, EIF3A, EIF3E, EIF4EBP1, EIF4G3, EIF6, ELF2, ELP2, EML5, ENAH, ENOX1, ENOX2, EP300, EPHA2, EPHA7, EPHB6, EPS15, ERBB2, ERI3, ERP44, ESPL1, ESYT2,
ETF1, EXOC4, EXOSC4, EYA3, EZH1, FAIM, FAM120B, FAM169A, FAM53B, FANCA, FARP1, FARP2, FASN, FBL, FBLN1, FBXL13, FBXO24, FBXO33, FBXW9, FCSK, FGD1, FGF14, FGFR2, FHIP1A, FHIP1B,
FHIP2A, FHIP2B, FHOD1, FKBP1A, FKBP1C, FLCN, FMNL2, FOXN3, FRMD4A, FRYL, FSTL3, FUT8, G3BP1, G6PD, GAB3, GABARAP, GABRE, GALNT17, GANC, GARIN1A, GATAD1, GATAD2A, GBF1, GCN1, GDPD5,
GLB1, GLE1, GNAI1, GOLM2, GPATCH3, GPC1, GPR137B, GPR75-ASB3, GPX2, GRAMD1B, GRB10, GRINA, GRWD1, GSAP, GSR, GTF2I, H2AC7, H3-3A, H3-5, HAUS6, HBE1, HDAC3, HDAC5, HDAC9, HEATR5B,
HERC4, HIP1, HIPK1, HIPK3, HMGA2, HMMR, HNRNPH1, HS3ST5, HSPA12A, HSPB1, HTRA1, ICA1L, ICMT, IFT122, IFT172, IFT88, IGF2BP2, IGFBP4, IGFBP5, ILF3, ILKAP, INO80D, INPP4B, INSR, INTS2,
INTS4, INVS, IP6K2, IPO11, IRF4, IRX2, ITGA5, ITGB2, ITPR3, JAK1, JAK2, KANK2, KAT6A, KAT7, KATNAL1, KBTBD2, KCNK2, KCTD16, KCTD3, KDM1A, KDM2A, KDM3B, KDM4B, KIAA1217, KIF1B,
KIF26B, KIF2A, KIFC1, KLHL21, KLHL28, KLHL8, KRT1, KRT14, KRT16, LAMP1, LAMTOR1, LAPTM4B, LARGE1, LARP1B, LARP4, LARP4B, LARP7, LCAT, LCMT1, LCOR, LDAH, LDB1, LDHB, LDLR, LETMD1,
LGALS1, LIFR, LIMK1, LMF1, LMNB2, LPIN2, LPP, LRBA, LRCH2, LRIG1, LRP11, LRP5, LRP6, LRP8, LRPPRC, LRRC49, LRRIQ1, LSM14A, LYST, MAGEA1, MAGEA10, MAGEA11, MAGEA12, MAGEA2, MAGEA2B,
MAGEA3, MAGEA4, MAGEA6, MAGEA8, MAGEA9, MAGEA9B, MAGI2, MALT1, MAN1B1, MAN2A1, MAOA, MAP3K10, MAP3K13, MAP4K1, MAP4K2, MAPDA, MAPK10, MAPK6, MARCHF1, MARCHF6, MARCKSL1, MARK4, MASP1, MAST2, MAT2B,
MCM8, ME1, ME2, MEA1, MED1, MED13, MED13L, MED28, MEIS3, MEIS3P1, MEIS3P2, MET, METAP2, METTL15, METTL15P1, MFSD11, MGAT5, MGLL, MICAL3, MINK1, MLF2, MLH3, MLLT11, MMADHC, MNDA,
MPHOSPH8, MPO, MROH1, MRPL38, MRPS24, MSANTD3-TMEFF1, MSI2, MSMB, MT1X, MT2A, MTCH2, MTF2, MTHFD1L, MTREX, MTRF1, MYCBP2, MYL12A, MYL12B, MYO10, MYO18A, MYO19, MYO1G, MYO5A, MYO9B, NAA15,
NAV3, NBAS, NBEA, NCAPH, NCBP1, NCKAP1, NDE1, NDUFB10, NDUFS3, NDUFS4, NECTIN3, NEK4, NEK7, NEMF, NEO1, NEURL4, NFAT5, NFATC1, NFRKB, NIBAN2, NLK, NMRAL1, NOX4, NPAS2, NPEPPS,
NPHP4, NPTN, NR3C1, NRF1, NRG1, NRG2, NRIP1, NRIP3, NRROS, NTRK1, NUP153, NUP155, NUP214, NUP98, OCA2, ODR4, OPTN, ORC1, ORC2, OSBPL9, OTUD7A, P2RX4, PABPC4, PACS2, PAK2,
PAN3, PAPSS1, PARPBP, PARVA, PATL1, PBRM1, PCBP2, PCDH7, PCDH9, PCNX1, PCNX2, PDCD2L, PDE3A, PDE8A, PDE9A, PEX13, PFN1, PGD, PGGT1B, PHACTR1, PHC2, PHEX, PHRF1, PI4KA, PICALM,
PIEZO2, PIGB, PIGN, PIK3CB, PIKFYVE, PIP4K2A, PIP5K1A, PIP5K1C, PIR, PITPNA, PKD2, PKM, PLA2G4A, PLCD3, PLCL2, PLEKHA4, PLEKHG1, PLK1, PLOD1, PLPP4, PLTP, PLXNA1, PLXNB2, PNPLA3, PNPO,
PNRC1, POC1A, POC1B, POLA1, POLR1A, POPDC1, PPA2, PPFIA2, PPP2CA, PPP2R3B, PPP2R5E, PPP3CB, PPP6R1, PPWD1, PRDM10, PRELID2, PREX2, PRKCA, PRKCSH, PRKD1, PRKDC, PRKG2, PRMT5, PRPF6, PRR12,
PRR16, PRRG1, PRSS57, PRXL2B, PSEN1, PSMA3, PTCH1, PTDSS1, PTK7, PTP4A2, PTPN13, PTPN14, PTPRG, PUDP, PYHIN1, QTRT2, R3HDM1, RAB31, RAB34, RACK1, RAD18, RAD54L2, RALGAPA2, RALGPS1, RAPGEF1,
RARS2, RASSF3, RASSF8, RAVER2, RBBP8, RBCK1, RBL1, RBM5, RBMS3, RBPMS2, RCAN1, RCL1, RDX, RELN, REV1, RFWD3, RFX2, RFX3, RHOF, RICTOR, RIN2, RNF10, RNF111, RNF114, RNF121,
RNF13, RNF168, RNFT2, RNGTT, RNLS, RPL18A, RPL23A, RPL29, RPL36, RPL37A, RPL37AP8, RPL39, RPL5, RPLP1, RPLP2, RPN2, RPS14, RPS2, RPS20, RPS3A, RPS4X, RPS6, RPS6KB1, RPS8, RPTOR,
RRP12, RSL1D1, RUSC2, RUVBL2, RXFP1, RXRA, S100A16, S100PBP, SAP130, SATB2, SBF1, SCAF11, SCAF4, SCAF8, SCAMP4, SCARA3, SCRIB, SCRN1, SDAD1, SEC23A, SEC24A, SEMA6A, SEPTIN6, SERAC1, SERF2,
SERINC1, SERINC2, SERINC5, SERPINE2, SETD2, SETD5, SETD7, SETDB2, SETX, SFI1, SGPP2, SH2B2, SH3PXD2A, SHC2, SHKBP1, SHMT1, SHOC1, SHROOM2, SHROOM3, SHROOM4, SIAE, SIK3, SIRT3, SIRT6, SIRT7,
SLBP, SLC12A9, SLC13A3, SLC19A2, SLC20A2, SLC22A23, SLC25A16, SLC25A17, SLC25A24, SLC26A11, SLC29A2, SLC37A3, SLC37A4, SLC38A10, SLC38A11, SLC38A2, SLC38A6, SLC3A2, SLC44A1, SLC49A4, SLC4A4, SLF2, SMARCAL1, SMIM19, SMIM8,
SMN1, SMN2, SMO, SMURF2, SMYD5, SNAP47, SNCAIP, SND1, SNRNP40, SNRPD2, SNRPN, SNTG1, SNUPN, SNURF, SNX14, SOAT1, SOBP, SORT1, SOX15, SOX6, SPG7, SPIDR, SPOCK1, SPPL3, SPRR1B,
SPRYD3, SS18L1, SSH2, SSU72, STAC, STAM, STARD3NL, STARD9, STIM1, STRN3, STX17, STXBP3, SUFU, SUGP2, SUPT3H, SUPV3L1, SUSD1, SYK, SYNC, SYNGR2, SYNJ2, SYTL5, TADA2A, TAF2, TANC2,
TAOK1, TAOK3, TASOR2, TASP1, TATDN3, TBC1D22A, TBC1D4, TCEA3, TCF25, TENM3, TFF1, TGFB1I1, TGFBR1, THEM4, TIMM23, TIMM23B, TIMP1, TIMP3, TINAGL1, TIPARP, TM7SF3, TM9SF2, TM9SF3, TM9SF4, TMC7,
TMEFF1, TMEM131L, TMEM209, TMEM245, TMEM38B, TMEM39B, TMEM59, TMEM63A, TMEM67, TMEM91, TMEM94, TMF1, TMOD3, TNRC6B, TNS2, TNS3, TOM1L2, TOP3B, TOX, TP53BP1, TPRA1, TPRN, TPST1, TPX2, TRAK1,
TRAPPC11, TRAPPC4, TRAPPC9, TRIM2, TRIM24, TRIM37, TRIM69, TRIM71, TRIP4, TRIQK, TRMT2B, TRPC4AP, TRPV1, TSPAN12, TTC1, TTC19, TTC7A, TTC7B, TTLL11, TUBA1C, TUBA8, TUBB3, TUBB4B, TWSG1, TXNDC11,
TYK2, TYMS, UAP1, UBAC1, UBAP2, UBC, UBE2E3, UBE2O, UBE2Z, UBE4B, UBQLN1, UBR1, UCHL1, UFD1, UNC5D, UQCC1, USP32, USP34, USP4, USP54, USP6, USP7, VAMP3, VAT1, VDAC3,
VEGFC, VIPR1, VIRMA, VMP1, VPS13B, VPS13D, VPS33A, VPS35L, VPS54, VPS72, VPS8, VRK2, VSIG10, VWA8, WASHC4, WBP2NL, WDFY3, WDR1, WDR37, WDR44, WDR83OS, WIPF1, WIPF2, WIPI1, WWC2,
WWOX, XAB2, XPO1, XPO5, XXYLT1, XYLT1, YAP1, YEATS2, YIF1A, YWHAG, ZBTB1, ZBTB35, ZBTB40, ZBTB8A, ZC3H13, ZC3H18, ZC3H7B, ZC3HAV1, ZC3HC1, ZCCHC14, ZCCHC7, ZDHHC17, ZDHHC3, ZDHHC4, ZFC3H1,
ZFHX3, ZFP62, ZFYVE28, ZMAT3, ZMIZ1, ZMYM4, ZMYND8, ZNF12, ZNF169, ZNF217, ZNF236, ZNF250, ZNF267, ZNF3, ZNF512, ZNF521, ZNF524, ZNF608, ZNF618, ZNF639, ZNF646, ZNF836, ZNF841, ZNFX1, ZW10,
ZXDC

Set: PMC9296062-Table 1.XLSX-down Test Vs T274-Unnamed 12
Study: PMC9296062
